# Nhlh2 (nescient helix loop helix 2)

Organism: Mus musculus
Source: TFLink, small-scale evidence

Targets (5):
- Maoa (monoamine oxidase A): inferred by curator [TRRUST]; PMID 29087512, 22169038
- Mc4r (melanocortin 4 receptor): inferred by curator [TRRUST]; PMID 29087512, 21664420
- Pcsk1 (proprotein convertase subtilisin/kexin type 1): inferred by curator [TRRUST]; PMID 29087512, 17485352, 18356286
- Pcsk2 (proprotein convertase subtilisin/kexin type 2): inferred by curator [TRRUST]; PMID 17485352, 29087512
- Pkd1 (polycystin 1, transient receptor potential channel interacting): inferred by curator [TRRUST]; PMID 29087512, 18356286
